Gene list: RYR2
Species: Homo sapiens
Database: Harmonizome dataset NURSA Protein-Protein Interactions
Description: ryanodine receptor 2 (cardiac). This gene encodes a ryanodine receptor found in cardiac muscle sarcoplasmic reticulum. The encoded protein is one of the components of a calcium channel, composed of a tetramer of the ryanodine receptor proteins and a tetramer of FK506 binding protein 1B proteins, that supplies calcium to cardiac muscle. Mutations in this gene are associated with stress-induced polymorphic ventricular tachycardia and arrhythmogenic right ventricular dysplasia. [provided by RefSeq, Jul 2008] (NCBI Entrez Gene Database, 6262)
Link: http://www.ncbi.nlm.nih.gov/gene/6262
Set type: interacting protein
Association: protein-protein associations by co-occurrence of proteins in complexes recovered using IP-MS
Measurement: protein complex by immuno-precipitation followed by mass spectrometry

Genes (1):
EIF3C
